inhibiting
Homo sapiens, Harmonizome dataset GeneRIF Biological Term Annotations

Set type: biological term
Association: gene-biological term associations from literature-supported statements describing functions of genes
Measurement: association by literature curation

Genes (1187):
NDUFA13, ADORA2B, BAG1, APOBEC3B, AHSG, LAMC2, ITGA4, SSTR2, SUMO1, PALLD, AGER, OAS1, CDC25B, MIR206, MYLK, SEMG1, IGF1, ESR1, CBLB, AKAP5, CCND1, FCGR2B, FRY, CYP7A1, NPM1,
NACC1, SF3B4, S100A2, EPOR, MUC1, CDKN1A, DHCR24, CIB1, PCDH10, TUFM, PTK6, S100B, MIRLET7B, EPO, ADIPOQ, BAX, CNR1, PPP2R2C, AGR2, HDAC4, NOTCH1, VASH1, SH2B1, DCN, WASF1,
TRAP1, DUX4L1, CREBBP, GJA1, STAT5B, SOCS1, MIR1-1, NMRAL1, RAB27B, ZBTB2, MIR200C, SP7, NR1I2, IFIH1, RAB5A, CR2, CAV1, CCNT1, KLRK1, BABAM2, ITGB3, HERC2, AFAP1L1, PTEN, KLHL24,
CCN1, KAT5, VHL, SH3GLB1, RSPO1, MIR378A, KAT2B, SMAD4, DLL4, MST1, SLC13A3, CDC42, CDKN1B, PHEX, HNRNPD, PLCE1, FZD2, ADAMTS4, ADAM17, C1QBP, MDM4, MAP3K20, MIR34A, MIR181A2, SERPINF1,
WNT3A, A2ML1, MSR1, VEGFC, TFPI, IL1A, ITPKC, RAB43, CDK2, CYP1A2, ADAM19, HLA-G, C3AR1, PICK1, EDN1, MAPK3, IFNA1, CD151, CBX7, TBX3, TP53, TRIM21, SYK, MATK, EPAS1,
KIR2DS2, CNR2, BRCA2, CSK, ENG, STAT5A, MIR338, EZH2, KRT5, BCL2, ADAMTS1, SERPINE1, RAC1, P4HTM, SMO, PLA2G7, BID, CAPN1, KRAS, ALB, CEACAM1, NHLH2, TNFRSF11B, RBBP6, F2R,
COL18A1, DUSP1, LRIG1, TYR, DTL, IL25, ADAMTS13, IL1R1, PAX5, TP63, MIR375, HAVCR2, MVP, MAP3K5, FOS, IL6, ELAVL1, FGF21, BTG2, ALOX15, MIR22, TBX2, RASA1, KRT14, ARL6IP1,
BLNK, TP73, FHL2, HOXC8, GRIK2, APOBEC3C, HBEGF, MIR214, GHRL, NCS1, DICER1, CHORDC1, AKT2, CAMK2G, TPT1, TGM2, ATP5F1B, AMHR2, DEPTOR, EEF1A1, IGFBP3, HCAR1, SAFB2, GCG, HSD11B2,
NDRG2, HRK, MIR195, CENPA, DCT, BCL2L1, HMOX1, TRIM22, ACVR1B, HLA-DRA, VAV1, JUND, FCAR, CXCR4, MIR27B, BPIFB1, PGR, MIR181A1, KISS1, CCL17, TPPP, PTPA, PIK3CG, IBSP, TLR2,
SNAP25, FUS, MFN2, CAMP, PITX1, CXCL10, PEBP1, MIR200B, YWHAE, VTN, GRB2, ESM1, CCNB1, TP53BP1, BAG6, TNPO1, WT1, SIRT1, NODAL, STAT3, FN1, GLS, AGPAT2, PSEN1, OGFR,
GDNF, GLI2, GNAI1, MAFB, TCL1A, TIMP1, KIR2DL2, SOD1, LOXL4, C6orf89, PROZ, EIF4G1, ACKR2, SLCO1B3, CD55, AKT3, RTN4, CXCL8, MIR125B2, CARD11, STAT2, FOXA3, SLC12A6, CTSD, BIRC3,
MAPK14, JAK1, NEDD4, BAD, HMGB1, CD44, RPS6KB1, MAPK15, NR5A2, FSHR, CSNK1E, ANG, ARHGAP1, CDK20, TLR4, PTGS2, EGR1, NR1D1, NPC1L1, PTGES, KCNH2, TYMP, HTT, MIR141, SERPINB2,
TIMP2, HDGF, CFD, CPB2, IL24, ITGAV, ABCC10, ARL2BP, FLNC, NOS3, NR2C2, SHH, VAV3, IL4R, MAPK9, PLAUR, APOH, AGO1, CTBP1, MAPK8, DAB2, CD34, MYCN, TRIM8, MIR184,
MIR181B2, MAML1, A4GNT, EZR, SOD2, SUZ12, MIR132, PRSS8, SMAD7, AR, MEN1, PDE4A, KPNA2, PDSS2, CELF2, ILK, GLMN, CD200, MFGE8, PLK3, RHOB, GBP1, MIR222, ARAF, PDGFRL,
APOE, RNF111, ABCB1, ADAM10, PAQR3, ACIN1, HINT1, IAPP, MIR92B, PNPLA2, NR3C2, PIAS3, CARD10, RPS2, TRAF2, SOX4, INPPL1, SPRY2, CEBPE, ABCG2, MIR183, FOXM1, BAK1, SGK1, ADM,
SP1, CCR1, STAT1, LYZ, FOXP3, IL17A, MIR29C, CD14, FERMT2, CD59, PTPN9, CDKN1C, ARRB1, PPARGC1A, RPLP0, HDAC9, UBC, MAPK11, MAP3K7, ITGB4, WNT11, MIR509-3, ITGA2, BACE1, CD93,
RNASET2, IRS1, NR4A1, AGTRAP, ARRB2, SACK1D, KCNQ1, GPR65, PIN1, ATM, PDCD1, UBE2F, IKBKB, NR4A2, CYP2C9, USP7, PTGES2, NR2F2, SFPQ, MCL1, CYP19A1, PRKCE, EIF4A1, ALDH1A1, NFKB1,
USF1, HGF, PRMT5, TNP2, SULT1E1, CTBP2, PTGFR, MMP1, ERBB2, PRAG1, IGFBP5, STIM1, KNG1, NOS1, TH, HSPA1A, CBX1, CCL5, HTRA2, MIR488, TAB3, DDI2, PTPN11, TNFRSF1A, SOST,
FAF2, NFYA, CAPRIN1, ENO1, CD48, UHRF1, TBC1D10A, HSPA8, TLR5, PRKG1, MAPKAPK2, HSD3B1, EFNB2, RASSF1, KDR, PTPN6, SF3B2, RIPK1, WNT10B, TRPV6, S100A12, KPNB1, RARB, IRAK1, WNK3,
XPO1, TLR9, DMAP1, PF4, SFN, IL1B, IL4, USF2, BMP4, JUN, KIT, KITLG, ACE, MIR122, GRK2, TSLP, MIR519A1, CAT, CD28, CLU, MCC, LMO3, PRKCZ, FAM32A, HDAC2,
VEGFA, HMGA1, USP5, ALOX12, MIR26B, SH3PXD2A, HDAC1, PML, PRKG2, CDC25C, FOXO3, LILRB2, SLC2A4, PRSS21, PRKCD, NOS2, AKAP12, PHF20, NCF1B, TLN1, TMPOP2, FLG, NSFL1C, CSN2, NME1,
HNRNPK, ATXN7, RPS9, ITGB2, HSPD1, CDT1, IDO1, RAF1, HSPE1, PINX1, IFNG, MET, STC1, RHOA, C1QL3, SERPINB5, SMAD2, UBB, JAG1, SERPINA5, MIR495, CD40, CXCL12, MMP7, RPS13,
RCOR1, LINGO1, SNRNP35, MAGEA4, MIR181B1, HAMP, MIR146A, DSG2, SOCS3, BTRC, DKK1, TRAF4, APOBEC3G, GOSR1, PDE7A, SLCO1B1, SELENOH, RPS14, NDRG1, CYP3A4, CREB3L1, MAP2K6, ORAI1, FHIT, FAF1,
EIF6, CXCL16, MIR96, MUC16, IGFBP7, MIR155, RRAD, FCGR3A, DACT1, CD82, VASP, ETS1, LRP2, PEA15, SERPINF2, YY1, IFI27, PRKCB, TRPV5, EOLA1, PLAU, GDF2, MIR16-1, GLO1, MIR153-2,
RALGDS, IRAK4, CD40LG, MAPK1, NTRK1, TNFSF11, PEBP4, ACTR2, ST13, TNF, ABCA1, FOXO1, IRF1, RAD51, C5, SIAH2, IFNA8, ZEB1, NHERF1, SPP1, HDAC6, IKBKG, NET1, COMT, PDPN,
MIR218-1, F8, CRP, IL12B, DMKN, MAK, TNFAIP3, NFKBIA, SMAD1, TP53BP2, CCNE1, OTUB1, SERPINA4, OCLN, NFIL3, CCNA1, KLF8, HIF3A, CXCR2, MIR29B1, COL1A2, STK11, RELA, CIT, SEMG2,
AKT1, MIR15A, CTNNB1, BACE2, MTOR, PRAM1, MAP2K1, DLC1, CPA4, BSG, PRKDC, PIK3CD, ELK3, FGF1, APEX1, UBE3A, RND2, RRM2, EGFR, MIR545, SERPINC1, TYRP1, FGFR1, DRG1, TGFBR2,
SON, ASPN, SP3, SKIL, PAX6, SST, MAPT, CADM3, SIGLEC7, AVPR2, GADD45A, SRSF4, WNT5A, ZNF24, FPR2, RORA, TERT, TPM1, FGFR3, F2, SPRED2, IL18, MIR301A, BMP2, TCIRG1,
CILK1, NTRK2, MYC, CFLAR, PROS1, RBX1, ARIH2, CRYAB, CDH1, SAMHD1, MIR602, PDCD1LG2, MIR185, PLCB3, KIF1A, RBPJ, ANXA1, DNAJA3, EGF, HOXA10, MIR509-2, SLC30A5, LY96, BRD4, MIR196A2,
CASP8, THBD, FTH1, EBI3, KIF11, EIF4E, CXXC4, PTK2, CALR, TCF7L2, SNAI1, IER3IP1, PLK1, SMN1, EIF2AK3, CHRNA7, B4GALT1, IGF1R, ITGA9, MGMT, MIR335, SDCBP, DEFB103B, AURKA, JAK2,
RBMS3, SMAD5, CNOT8, CD274, RCAN1, ERBB3, MIR101-1, PPP1R13B, ZFP82, RCAN2, PECAM1, SEMA3F, SULF1, IRF3, IL12A, UBE2M, CHUK, MIR125B1, HIF1AN, MIR21, SERPINB13, COL1A1, TRPC6, ARHGDIB, PTGDR2,
PAK4, CPLX1, CD74, FGG, VDR, TRIM28, APP, NOX4, IFI6, CHGA, EHMT2, EP300, HRH1, RASGRF1, GDF15, SYT1, RUNX3, MKNK1, RIGI, MAN2C1, FST, BMI1, RWDD3, CAB39, BIRC7,
KCNA3, MIIP, ANGPT2, CCL2, PCNA, RELB, ASCL1, NF1, SELE, PTPN1, ENHO, LYN, PARK7, PRKCA, UBE2I, KNDC1, ANKH, VCP, DSC3, FCRL3, HGS, ATF3, RIPK3, CD80, AURKB,
MX2, ANXA2, MIA, FGFR4, TOB1, KCNN4, HSPB1, MYD88, CELSR1, TRAF6, BTK, MYO6, PTP4A3, MMP3, MIR28, LATS2, HIF1A, CREG1, FGF2, ATR, E2F1, ITGA6, RETN, ALPL, GSK3B,
STAT6, HPSE, B3GAT1, TAP1, TWIST1, DROSHA, A2M, MIR210, NUMA1, PDE4B, MGAT5, ZFP36, SMYD4, EPPIN, USP25, PPARG, BMP6, TCF3, TNFSF10, PI3, CEBPA, FCN2, FLI1, GAL, IL13,
ITPR1, TLR1, HNF4A, HRG, RNF34, ADAMTS12, RFX1, ADRB2, ID1, MBP, SRC, ANPEP, HSP90AA1, LRP6, C3, VWF, H2AX, MIR551A, RACK1, KIR2DL3, NFE2L2, MIR98, SRSF6, MST1R, MT2A,
MIR204, SPRED1, ASAH1, RN7SK, CXCL17, ITGB7, IDH1, CADM4, ST14, BARD1, DCAF1, PCGF6, DNAJB1P1, MMP14, DCUN1D1, SHBG, FLT1, CDK4, LIN28B, RNH1, NGFR, MIR650, ZEB2, HAX1, CDC25A,
COPS8, MADD, POLR2M, FGFR2, SPINT1, GRP, MIR181C, BIRC5, RUNX2, CDK9, PIK3CA, FASN, SHC1, NF2, PDGFRB, PHLDA3, GTF2F1, NEDD4L, SLBP, LEP, MIR139, APOA1, CDKN2A, EDEM1, KLF4,
VDAC1, CCNG2, ANP32A, MIR124-1, BRCA1, MIR509-1, CCN2, EGLN2, NVL, IL3, BST2, TRPV1, APOBEC3F, INS, IL1RN, SNCA, ACE2, ANGPTL4, ERBB4, HSF2, CD36, MDM2, ESR2, ARF6, AQP5,
UCP2, PPP1R13L, H4C16, WFDC1, ICAM1, SKP2, DIAPH3, IL10, PIAS4, NLRP10, ADORA2A, MUC5AC, BUB1B, EPHB4, KCNB1, LEPR, GLI1, CASP3, ENPP2, ADAMTS9, CCNDBP1, NR1H3, RNF114, MIR196A1, CCR7,
FAS, LETMD1, MAP3K2, IFNA2, ING1, SLC25A5, SMC1A, KLF17, PPM1D, ATG5, CHRM3, IL18BP, ADIPOR1, OPRK1, NLRP3, DIXDC1, HK1, ZKSCAN1, TGM1, YAP1, PAX8, SNCG, DLX4, PRDX2, S100A4,
NRP1, NIPSNAP1, MIR194-1, NCOA1, IL37, GSN, CCL22, MIR138-1, UGT1A1, EFNA1, CBX8, DRD2, BMP7, NPTX2, CDKN2B, TBX21, SAFB, PINK1, MCPH1, ROCK2, CASR, BCL2L2, CHEK1, ITGB1, HK2,
MMP2, ERCC1, ITGA5, CDK1, CSNK2A1, GAS1, IL27, MAS1, SGK3, MIR146B, ELK1, PARP1, EEF1A2, ESRRA, TRPC1, GRB10, TMPRSS11D, SOD3, APOA4, MIR451A, TP53INP1, MIF, DELEC1, SEMA3B, HNRNPL,
SRSF10, ALKBH2, CCL3, XRCC6, YBX1, LBP, CALCA, NUCLEOLIN, CFTR, MYLIP, MARCKS, IL6R, STK35, ARHGAP35, PDPK1, AGO2, JST, ACTR3, NOTCH2, BDKRB2, RECK, LATS1, ITLN1, MDFIC, MIR342,
INHBA, TBXA2R, DNMT1, PSTPIP1, SULF2, SRSF9, GH1, PPM1A, KDM1A, DDX39B, LTF, LRP1, NGF, IL6ST, CDK2AP2, SMURF1, RND3, MMP9, SPI1, TGFB1, LIF, CCR2, IL18R1, AMH, IFNB1,
HSD11B1, C4BPB, CASP7, RAB8A, ERO1A, MIR153-1, CLEC1B, TMSB4X, NKX3-1, ATF4, SET, UBE2O, SKI, SMAD3, RFFL, PTGER4, ING4, MIR29A, HNF1A, CEACAM8, SCAMP3, SLC5A1, CX3CL1, RXRA, ROCK1,
MAD2L1, CAPN6, ECHS1, NFATC1, NXF1, F3, SFRP5, POMC, ULBP1, CCR5, GNL3, AQP1, MIR346, CAV3, NOX1, WEE1, GADD45GIP1, SCRIB, PTGS1, TGFB2, IL7, MIR26A1, PPM1B, CCDC137, APLP2,
VCAM1, MMP12, BAG3, IGFBP6, CDC6, PKLR, BRAF, SCGB1A1, BECN1, MLH1, SLC30A7, PDCD4
